Organism: Homo sapiens
Source: miEAA, KEGG mature

microRNAs (780):
hsa-let-7a-5p, hsa-let-7b-5p, hsa-miR-1-3p, hsa-miR-100-3p, hsa-miR-101-5p, hsa-miR-103a-3p, hsa-miR-106b-5p, hsa-miR-107, hsa-miR-10a-5p, hsa-miR-10b-5p, hsa-miR-1178-5p, hsa-miR-1179, hsa-miR-1184, hsa-miR-1197, hsa-miR-1200, hsa-miR-1207-5p, hsa-miR-122-3p, hsa-miR-122-5p, hsa-miR-1225-3p, hsa-miR-1226-3p, hsa-miR-1226-5p, hsa-miR-1227-3p, hsa-miR-1227-5p, hsa-miR-1233-3p, hsa-miR-1233-5p,
hsa-miR-1237-3p, hsa-miR-124-3p, hsa-miR-1244, hsa-miR-1247-3p, hsa-miR-1248, hsa-miR-1250-3p, hsa-miR-1253, hsa-miR-1255a, hsa-miR-1255b-5p, hsa-miR-1256, hsa-miR-125a-3p, hsa-miR-125a-5p, hsa-miR-125b-2-3p, hsa-miR-125b-5p, hsa-miR-126-5p, hsa-miR-1266-5p, hsa-miR-1271-3p, hsa-miR-128-1-5p, hsa-miR-128-2-5p, hsa-miR-128-3p, hsa-miR-1281, hsa-miR-1285-3p, hsa-miR-1288-5p, hsa-miR-129-5p, hsa-miR-1297,
hsa-miR-1303, hsa-miR-1306-5p, hsa-miR-130a-3p, hsa-miR-130b-3p, hsa-miR-130b-5p, hsa-miR-132-3p, hsa-miR-1321, hsa-miR-1343-5p, hsa-miR-137-3p, hsa-miR-140-5p, hsa-miR-141-3p, hsa-miR-141-5p, hsa-miR-142-5p, hsa-miR-143-3p, hsa-miR-143-5p, hsa-miR-1468-3p, hsa-miR-146a-5p, hsa-miR-146b-5p, hsa-miR-147a, hsa-miR-148a-3p, hsa-miR-148b-3p, hsa-miR-150-5p, hsa-miR-152-3p, hsa-miR-153-5p, hsa-miR-154-5p,
hsa-miR-155-5p, hsa-miR-15a-5p, hsa-miR-15b-3p, hsa-miR-15b-5p, hsa-miR-16-5p, hsa-miR-17-3p, hsa-miR-17-5p, hsa-miR-181a-5p, hsa-miR-1827, hsa-miR-185-5p, hsa-miR-186-3p, hsa-miR-187-5p, hsa-miR-188-5p, hsa-miR-18a-3p, hsa-miR-18a-5p, hsa-miR-18b-3p, hsa-miR-1908-5p, hsa-miR-1909-3p, hsa-miR-1909-5p, hsa-miR-1910-3p, hsa-miR-1915-3p, hsa-miR-192-3p, hsa-miR-192-5p, hsa-miR-193a-3p, hsa-miR-193b-3p,
hsa-miR-195-5p, hsa-miR-196a-3p, hsa-miR-1976, hsa-miR-19a-3p, hsa-miR-19a-5p, hsa-miR-19b-1-5p, hsa-miR-19b-2-5p, hsa-miR-19b-3p, hsa-miR-200a-3p, hsa-miR-203a-3p, hsa-miR-204-5p, hsa-miR-205-3p, hsa-miR-2052, hsa-miR-208a-3p, hsa-miR-208b-3p, hsa-miR-20a-5p, hsa-miR-20b-3p, hsa-miR-20b-5p, hsa-miR-21-5p, hsa-miR-211-3p, hsa-miR-211-5p, hsa-miR-2113, hsa-miR-2115-3p, hsa-miR-2115-5p, hsa-miR-214-3p,
hsa-miR-214-5p, hsa-miR-215-5p, hsa-miR-216b-3p, hsa-miR-216b-5p, hsa-miR-218-5p, hsa-miR-219a-5p, hsa-miR-219b-3p, hsa-miR-221-3p, hsa-miR-222-3p, hsa-miR-223-5p, hsa-miR-224-5p, hsa-miR-2276-5p, hsa-miR-2277-3p, hsa-miR-2278, hsa-miR-2467-3p, hsa-miR-2467-5p, hsa-miR-25-3p, hsa-miR-2682-3p, hsa-miR-2682-5p, hsa-miR-26a-5p, hsa-miR-26b-5p, hsa-miR-27a-3p, hsa-miR-27b-3p, hsa-miR-296-3p, hsa-miR-296-5p,
hsa-miR-297, hsa-miR-298, hsa-miR-301a-3p, hsa-miR-301b-3p, hsa-miR-302a-3p, hsa-miR-302b-3p, hsa-miR-302b-5p, hsa-miR-302c-3p, hsa-miR-302d-3p, hsa-miR-302d-5p, hsa-miR-302e, hsa-miR-3064-5p, hsa-miR-3065-5p, hsa-miR-3074-5p, hsa-miR-30a-3p, hsa-miR-30a-5p, hsa-miR-30b-5p, hsa-miR-30c-5p, hsa-miR-30d-3p, hsa-miR-30d-5p, hsa-miR-30e-3p, hsa-miR-30e-5p, hsa-miR-3120-3p, hsa-miR-3121-3p, hsa-miR-3122,
hsa-miR-3125, hsa-miR-3127-3p, hsa-miR-3127-5p, hsa-miR-3135b, hsa-miR-3137, hsa-miR-3141, hsa-miR-3145-5p, hsa-miR-3148, hsa-miR-3150a-3p, hsa-miR-3150b-3p, hsa-miR-3151-5p, hsa-miR-3153, hsa-miR-3154, hsa-miR-3157-3p, hsa-miR-3157-5p, hsa-miR-3160-3p, hsa-miR-3161, hsa-miR-3173-3p, hsa-miR-3175, hsa-miR-3179, hsa-miR-3180-5p, hsa-miR-3182, hsa-miR-3183, hsa-miR-3187-5p, hsa-miR-3188,
hsa-miR-3189-3p, hsa-miR-3190-5p, hsa-miR-3191-5p, hsa-miR-3198, hsa-miR-32-5p, hsa-miR-3200-3p, hsa-miR-320a-3p, hsa-miR-320b, hsa-miR-320c, hsa-miR-320d, hsa-miR-323a-3p, hsa-miR-326, hsa-miR-328-5p, hsa-miR-329-3p, hsa-miR-330-5p, hsa-miR-335-5p, hsa-miR-339-5p, hsa-miR-33a-3p, hsa-miR-33a-5p, hsa-miR-33b-3p, hsa-miR-340-3p, hsa-miR-340-5p, hsa-miR-342-3p, hsa-miR-34a-5p, hsa-miR-34b-3p,
hsa-miR-34b-5p, hsa-miR-34c-3p, hsa-miR-34c-5p, hsa-miR-3529-3p, hsa-miR-3611, hsa-miR-3612, hsa-miR-3614-5p, hsa-miR-3616-3p, hsa-miR-3617-5p, hsa-miR-3619-3p, hsa-miR-362-3p, hsa-miR-3620-3p, hsa-miR-3622a-3p, hsa-miR-3622a-5p, hsa-miR-3622b-3p, hsa-miR-363-3p, hsa-miR-363-5p, hsa-miR-3650, hsa-miR-3652, hsa-miR-3655, hsa-miR-3658, hsa-miR-3659, hsa-miR-365a-3p, hsa-miR-365b-3p, hsa-miR-3663-3p,
hsa-miR-3664-3p, hsa-miR-3666, hsa-miR-367-3p, hsa-miR-367-5p, hsa-miR-3672, hsa-miR-3675-3p, hsa-miR-3680-3p, hsa-miR-3685, hsa-miR-3686, hsa-miR-3688-3p, hsa-miR-3689d, hsa-miR-3714, hsa-miR-372-3p, hsa-miR-373-3p, hsa-miR-374a-5p, hsa-miR-374b-5p, hsa-miR-375-3p, hsa-miR-377-5p, hsa-miR-378a-3p, hsa-miR-378a-5p, hsa-miR-378j, hsa-miR-380-5p, hsa-miR-383-3p, hsa-miR-384, hsa-miR-3908,
hsa-miR-3910, hsa-miR-3911, hsa-miR-3913-5p, hsa-miR-3916, hsa-miR-3922-5p, hsa-miR-3924, hsa-miR-3925-5p, hsa-miR-3926, hsa-miR-3929, hsa-miR-3934-5p, hsa-miR-3941, hsa-miR-3942-5p, hsa-miR-3944-5p, hsa-miR-3973, hsa-miR-3975, hsa-miR-3977, hsa-miR-410-3p, hsa-miR-424-5p, hsa-miR-425-5p, hsa-miR-4252, hsa-miR-4253, hsa-miR-4257, hsa-miR-4261, hsa-miR-4269, hsa-miR-4270,
hsa-miR-4271, hsa-miR-4276, hsa-miR-4279, hsa-miR-4282, hsa-miR-4287, hsa-miR-4289, hsa-miR-4290, hsa-miR-4293, hsa-miR-4295, hsa-miR-4302, hsa-miR-4303, hsa-miR-4306, hsa-miR-4307, hsa-miR-4309, hsa-miR-4311, hsa-miR-4312, hsa-miR-432-5p, hsa-miR-4323, hsa-miR-4324, hsa-miR-4325, hsa-miR-4418, hsa-miR-4421, hsa-miR-4423-5p, hsa-miR-4429, hsa-miR-4430,
hsa-miR-4433a-3p, hsa-miR-4433b-5p, hsa-miR-4436b-3p, hsa-miR-4438, hsa-miR-4441, hsa-miR-4443, hsa-miR-4445-3p, hsa-miR-4445-5p, hsa-miR-4446-5p, hsa-miR-4447, hsa-miR-4455, hsa-miR-4465, hsa-miR-4470, hsa-miR-4472, hsa-miR-4473, hsa-miR-4476, hsa-miR-4477a, hsa-miR-4477b, hsa-miR-4478, hsa-miR-4482-3p, hsa-miR-4484, hsa-miR-4487, hsa-miR-4489, hsa-miR-4490, hsa-miR-449a,
hsa-miR-449b-5p, hsa-miR-449c-5p, hsa-miR-4503, hsa-miR-450a-1-3p, hsa-miR-450b-3p, hsa-miR-450b-5p, hsa-miR-4511, hsa-miR-4518, hsa-miR-4520-5p, hsa-miR-4533, hsa-miR-4534, hsa-miR-4537, hsa-miR-454-3p, hsa-miR-455-3p, hsa-miR-4632-5p, hsa-miR-4641, hsa-miR-4644, hsa-miR-4646-3p, hsa-miR-4648, hsa-miR-4649-3p, hsa-miR-4652-3p, hsa-miR-4653-3p, hsa-miR-4654, hsa-miR-4666a-5p, hsa-miR-4666b,
hsa-miR-4667-3p, hsa-miR-4667-5p, hsa-miR-4668-3p, hsa-miR-4668-5p, hsa-miR-4682, hsa-miR-4684-5p, hsa-miR-4685-5p, hsa-miR-4687-3p, hsa-miR-4688, hsa-miR-4690-3p, hsa-miR-4693-3p, hsa-miR-4694-3p, hsa-miR-4695-5p, hsa-miR-4698, hsa-miR-4700-5p, hsa-miR-4703-5p, hsa-miR-4704-3p, hsa-miR-4708-5p, hsa-miR-4710, hsa-miR-4712-3p, hsa-miR-4713-3p, hsa-miR-4714-3p, hsa-miR-4721, hsa-miR-4722-3p, hsa-miR-4722-5p,
hsa-miR-4723-3p, hsa-miR-4725-5p, hsa-miR-4726-3p, hsa-miR-4729, hsa-miR-4731-3p, hsa-miR-4731-5p, hsa-miR-4733-3p, hsa-miR-4739, hsa-miR-4742-5p, hsa-miR-4743-3p, hsa-miR-4753-3p, hsa-miR-4753-5p, hsa-miR-4755-5p, hsa-miR-4756-3p, hsa-miR-4756-5p, hsa-miR-4761-3p, hsa-miR-4763-3p, hsa-miR-4766-3p, hsa-miR-4768-3p, hsa-miR-4769-5p, hsa-miR-4770, hsa-miR-4776-5p, hsa-miR-4779, hsa-miR-4782-3p, hsa-miR-4782-5p,
hsa-miR-4784, hsa-miR-4786-3p, hsa-miR-4786-5p, hsa-miR-4793-3p, hsa-miR-4797-5p, hsa-miR-4800-5p, hsa-miR-4801, hsa-miR-4802-5p, hsa-miR-4804-3p, hsa-miR-484, hsa-miR-485-5p, hsa-miR-486-3p, hsa-miR-492, hsa-miR-495-3p, hsa-miR-496, hsa-miR-497-5p, hsa-miR-498-5p, hsa-miR-499a-5p, hsa-miR-5003-5p, hsa-miR-5004-5p, hsa-miR-5006-3p, hsa-miR-5006-5p, hsa-miR-5007-3p, hsa-miR-5009-3p, hsa-miR-501-5p,
hsa-miR-5011-3p, hsa-miR-5011-5p, hsa-miR-502-5p, hsa-miR-504-3p, hsa-miR-506-3p, hsa-miR-507, hsa-miR-508-3p, hsa-miR-508-5p, hsa-miR-5089-5p, hsa-miR-509-3-5p, hsa-miR-509-5p, hsa-miR-5090, hsa-miR-5093, hsa-miR-510-3p, hsa-miR-510-5p, hsa-miR-511-3p, hsa-miR-512-3p, hsa-miR-512-5p, hsa-miR-513a-5p, hsa-miR-515-3p, hsa-miR-516a-3p, hsa-miR-516b-3p, hsa-miR-516b-5p, hsa-miR-5186, hsa-miR-5189-5p,
hsa-miR-518c-5p, hsa-miR-5190, hsa-miR-5192, hsa-miR-519a-3p, hsa-miR-519b-3p, hsa-miR-519c-3p, hsa-miR-519d-3p, hsa-miR-519d-5p, hsa-miR-519e-3p, hsa-miR-520a-3p, hsa-miR-520a-5p, hsa-miR-520b-3p, hsa-miR-520c-3p, hsa-miR-520d-3p, hsa-miR-520e-3p, hsa-miR-520f-3p, hsa-miR-521, hsa-miR-525-5p, hsa-miR-526b-5p, hsa-miR-532-3p, hsa-miR-541-5p, hsa-miR-542-3p, hsa-miR-544b, hsa-miR-545-3p, hsa-miR-545-5p,
hsa-miR-548a-3p, hsa-miR-548ae-3p, hsa-miR-548ah-3p, hsa-miR-548aj-3p, hsa-miR-548aj-5p, hsa-miR-548al, hsa-miR-548am-3p, hsa-miR-548an, hsa-miR-548aq-3p, hsa-miR-548ar-3p, hsa-miR-548as-3p, hsa-miR-548av-3p, hsa-miR-548av-5p, hsa-miR-548aw, hsa-miR-548az-3p, hsa-miR-548c-3p, hsa-miR-548e-3p, hsa-miR-548e-5p, hsa-miR-548f-3p, hsa-miR-548f-5p, hsa-miR-548g-5p, hsa-miR-548j-3p, hsa-miR-548k, hsa-miR-548p, hsa-miR-548s,
hsa-miR-548u, hsa-miR-548v, hsa-miR-548x-3p, hsa-miR-548x-5p, hsa-miR-550a-3-5p, hsa-miR-550a-5p, hsa-miR-550b-2-5p, hsa-miR-552-3p, hsa-miR-552-5p, hsa-miR-557, hsa-miR-558, hsa-miR-5582-3p, hsa-miR-5582-5p, hsa-miR-5584-5p, hsa-miR-5585-3p, hsa-miR-5586-3p, hsa-miR-5589-5p, hsa-miR-5590-3p, hsa-miR-5591-3p, hsa-miR-561-3p, hsa-miR-563, hsa-miR-564, hsa-miR-567, hsa-miR-568, hsa-miR-5685,
hsa-miR-5688, hsa-miR-5690, hsa-miR-5692a, hsa-miR-5698, hsa-miR-5699-3p, hsa-miR-5699-5p, hsa-miR-5700, hsa-miR-5701, hsa-miR-5702, hsa-miR-5706, hsa-miR-574-5p, hsa-miR-577, hsa-miR-578, hsa-miR-580-3p, hsa-miR-582-3p, hsa-miR-583, hsa-miR-586, hsa-miR-590-3p, hsa-miR-591, hsa-miR-598-3p, hsa-miR-599, hsa-miR-603, hsa-miR-605-5p, hsa-miR-6079, hsa-miR-6083,
hsa-miR-6086, hsa-miR-6088, hsa-miR-612, hsa-miR-6132, hsa-miR-6134, hsa-miR-623, hsa-miR-627-3p, hsa-miR-627-5p, hsa-miR-633, hsa-miR-635, hsa-miR-636, hsa-miR-637, hsa-miR-638, hsa-miR-641, hsa-miR-642a-3p, hsa-miR-642a-5p, hsa-miR-642b-3p, hsa-miR-644a, hsa-miR-6499-3p, hsa-miR-650, hsa-miR-6500-3p, hsa-miR-6501-5p, hsa-miR-6504-3p, hsa-miR-6504-5p, hsa-miR-651-3p,
hsa-miR-6511a-5p, hsa-miR-6512-3p, hsa-miR-6512-5p, hsa-miR-6513-3p, hsa-miR-6513-5p, hsa-miR-6514-3p, hsa-miR-6514-5p, hsa-miR-6515-3p, hsa-miR-6515-5p, hsa-miR-6516-5p, hsa-miR-653-5p, hsa-miR-660-5p, hsa-miR-663a, hsa-miR-664b-5p, hsa-miR-665, hsa-miR-670-5p, hsa-miR-671-5p, hsa-miR-6715b-5p, hsa-miR-6720-5p, hsa-miR-6721-5p, hsa-miR-6722-3p, hsa-miR-6724-5p, hsa-miR-6727-3p, hsa-miR-6728-5p, hsa-miR-6732-3p,
hsa-miR-6733-5p, hsa-miR-6734-5p, hsa-miR-6735-5p, hsa-miR-6739-5p, hsa-miR-6743-5p, hsa-miR-6744-5p, hsa-miR-6745, hsa-miR-6747-3p, hsa-miR-6751-5p, hsa-miR-6752-3p, hsa-miR-6752-5p, hsa-miR-6754-5p, hsa-miR-6756-3p, hsa-miR-6757-3p, hsa-miR-676-5p, hsa-miR-6761-3p, hsa-miR-6762-5p, hsa-miR-6763-5p, hsa-miR-6764-3p, hsa-miR-6764-5p, hsa-miR-6765-3p, hsa-miR-6766-3p, hsa-miR-6768-3p, hsa-miR-6769a-3p, hsa-miR-6769b-3p,
hsa-miR-6770-5p, hsa-miR-6771-3p, hsa-miR-6772-3p, hsa-miR-6773-5p, hsa-miR-6774-5p, hsa-miR-6775-5p, hsa-miR-6777-3p, hsa-miR-6778-3p, hsa-miR-6778-5p, hsa-miR-6781-3p, hsa-miR-6787-5p, hsa-miR-6791-3p, hsa-miR-6792-5p, hsa-miR-6798-5p, hsa-miR-6803-5p, hsa-miR-6804-5p, hsa-miR-6808-5p, hsa-miR-6811-3p, hsa-miR-6812-3p, hsa-miR-6813-3p, hsa-miR-6823-5p, hsa-miR-6824-3p, hsa-miR-6825-5p, hsa-miR-6827-3p, hsa-miR-6828-5p,
hsa-miR-6829-3p, hsa-miR-6832-3p, hsa-miR-6834-5p, hsa-miR-6835-5p, hsa-miR-6836-3p, hsa-miR-6836-5p, hsa-miR-6837-5p, hsa-miR-6838-5p, hsa-miR-6839-5p, hsa-miR-6840-3p, hsa-miR-6842-5p, hsa-miR-6844, hsa-miR-6845-5p, hsa-miR-6846-5p, hsa-miR-6847-3p, hsa-miR-6847-5p, hsa-miR-6848-5p, hsa-miR-6849-3p, hsa-miR-6851-5p, hsa-miR-6853-5p, hsa-miR-6856-3p, hsa-miR-6859-5p, hsa-miR-6860, hsa-miR-6862-5p, hsa-miR-6864-3p,
hsa-miR-6866-3p, hsa-miR-6867-5p, hsa-miR-6868-3p, hsa-miR-6869-5p, hsa-miR-6876-5p, hsa-miR-6879-5p, hsa-miR-6884-5p, hsa-miR-6885-3p, hsa-miR-6885-5p, hsa-miR-6887-3p, hsa-miR-6888-5p, hsa-miR-6889-3p, hsa-miR-6891-5p, hsa-miR-6892-3p, hsa-miR-6893-5p, hsa-miR-6895-5p, hsa-miR-7-1-3p, hsa-miR-7-2-3p, hsa-miR-7-5p, hsa-miR-7110-3p, hsa-miR-7110-5p, hsa-miR-7112-5p, hsa-miR-7113-5p, hsa-miR-7151-3p, hsa-miR-7151-5p,
hsa-miR-7152-5p, hsa-miR-7153-5p, hsa-miR-7159-3p, hsa-miR-7160-5p, hsa-miR-7161-5p, hsa-miR-7162-3p, hsa-miR-7162-5p, hsa-miR-744-3p, hsa-miR-744-5p, hsa-miR-759, hsa-miR-764, hsa-miR-765, hsa-miR-766-3p, hsa-miR-766-5p, hsa-miR-769-3p, hsa-miR-7703, hsa-miR-7843-5p, hsa-miR-7850-5p, hsa-miR-7855-5p, hsa-miR-7856-5p, hsa-miR-7974, hsa-miR-7975, hsa-miR-7977, hsa-miR-8054, hsa-miR-8063,
hsa-miR-8064, hsa-miR-8071, hsa-miR-8081, hsa-miR-8082, hsa-miR-8087, hsa-miR-8089, hsa-miR-8485, hsa-miR-873-3p, hsa-miR-885-5p, hsa-miR-887-5p, hsa-miR-9-3p, hsa-miR-9-5p, hsa-miR-922, hsa-miR-924, hsa-miR-92a-2-5p, hsa-miR-92a-3p, hsa-miR-92b-3p, hsa-miR-93-5p, hsa-miR-937-5p, hsa-miR-939-3p, hsa-miR-939-5p, hsa-miR-940, hsa-miR-942-3p, hsa-miR-942-5p, hsa-miR-944,
hsa-miR-9500, hsa-miR-96-5p, hsa-miR-98-5p, hsa-miR-99a-5p, hsa-miR-99b-3p

microRNA set: Other types of O-glycan biosynthesis
